Gene list: PMC3469622 F1
Species: Homo sapiens
Database: Enrichr library PFOCR Pathways 2023
Study: PMC3469622
Set type: genes read from a pathway figure of a published paper
Resource: https://pfocr.wikipathways.org/

Genes (11):
BCL10, CD28, CD3E, CD4, CSK, FOS, GRB2, ITK, JUN, LCK, REL
